huMAP
Organism: Homo sapiens
Source: Enrichr
Each entry lists proteins that physically interact with the named protein or belong to its complex.

CTDP1, RPRD1A, RPRD2, POLR2G, RPAP2 (RPRD1B)
ZEB1, ZBTB18, TRPS1, RREB1, HIC2 (CTBP1)
DDX49, TBL3, NSUN5, NOB1, PWP2, WDR36 (WDR3)
ANLN, CDC42EP4, SEPTIN2, SEPTIN14, SEPTIN5 (SEPT6)
HAUS8, HAUS5, HAUS4, HAUS6, HAUS1, HAUS3, HAUS2 (HAUS7)
HAUS5, HAUS4, HAUS6, HAUS3, HAUS2 (HAUS1)
RNF2, PHC3, PHC2, CBX4, RING1, BMI1 (CBX8)
RNF2, PHC3, CBX7, CBX4, RING1 (PHC2)
BKGD, ENO1, YDJC, TKT, ALDH16A1, KLHL42 (PCMT1)
FKBP2, TAGLN2, TAGLN3, ENO3, ATP6V1C1, PIN1, SOD2 (FKBP1A)
PPP6C, ANKRD28, PPP6R1, PPP6R3, ANKRD44 (PPP6R2)
ZNF397, SCAND3, ZNF174, ZSCAN32, SCAND1 (ZSCAN30)
ZNF397, ZSCAN30, SCAND3, ZNF174, SCAND1, ZKSCAN3, ZNF24 (ZKSCAN4)
DDB2, CUL4B, CUL4A, COPS6, CUL3, COPS2, COPS7A (COPS8)
PPP2CB, STRIP2, SLMAP, MOB4, STRN, STRN3, CTTNBP2NL (SIKE1)
PPP2CB, STRIP2, SIKE1, SLMAP, MOB4, STRN, STRN3, CTTNBP2NL (STRIP1)
PPP2CB, STRIP2, SLMAP, STRN, CTTNBP2NL (STRN3)
WWOX, HECW2, NEDD4, WWP1, WWP2, ITCH (NEDD4L)
TOX4, TACC2, PPP1R10, SLAIN1, TACC1 (CKAP5)
AIMP2, AIMP1, QARS, MARS1, EEF1E1 (DARS)
AIMP2, DARS1, AIMP1, QARS, MARS1, RARS1, EEF1E1 (KARS)
DDX39B, POLDIP3, ZC3H11A, THOC2, THOC1, THOC6, THOC5, THOC7 (THOC3)
MKLN1, GID4, RMND5A, ARMC8, MAEA, YPEL5, RANBP10 (GID8)
PSMC6, PSMD13, PSMD7, PSMD12, PSMD14, PSMC2, PSMC3, PSMD1 (UBE3A)
TSC22D2, WNK2, WNK3, TSC22D3, TTL, NRBP1 (TSC22D4)
COMMD9, COMMD3, COMMD4, COMMD2, CCDC93 (COMMD10)
CCT6B, TUBA3E, CCT2, CCT8, TXNDC9 (CCT4)
CENPU, CENPK, CENPM, CENPN, CENPO, ITGB3BP, CENPT (CENPQ)
CENPU, CENPH, CENPK, CENPN, CENPO, CENPQ, ITGB3BP, CENPT (CENPP)
CCS, CBFB, TXN, HSD17B14, ENO1, TAGLN3, HSPE1 (SOD1)
CNN1, FKBP2, MDH2, UBE2F, CFL2, TAGLN3, ATOX1 (ATP6V1C1)
HINT1, TAGLN2, GLRX2, ENO1, ENO2 (GPX4)
FKBP2, TPI1, MPI, TAGLN3, TKT (ENO3)
COPS5, COPS4, COPS6, COPS3, COPS2, COPS7A, COPS8 (COPS7B)
CDK7, ERCC5, ERCC2, MNAT1, GTF2H5 (CCNH)
PPP2R5C, PPP2R5E, PPP2R1A, PPP2R5D, PPP2CA (PPP2R1B)
DYNC1LI2, DYNLT1, SUGP1, EIF2A, DYNC1H1 (DYNC1LI1)
RBM15, DDX39A, POLDIP3, THOC2, C19orf47, THOC6, THOC5, THOC7 (THOC1)
THOC2, THOC1, THOC6, THOC5, THOC7 (ZC3H11A)
EEF1A2, EEF1A1, PFKL, EEF1D, EEF1G (VARS)
